Organism: Macaca mulatta
Source: Gene Ontology annotations
Aspect: molecular function
Evidence codes: ISS sequence or structural similarity

Genes annotated directly (1):
- CYP4F11 (cytochrome P450 family 4 subfamily F member 11): enables, ISS

GO term: leukotriene-B4 20-monooxygenase activity
Catalysis of the reaction: leukotriene B4 + O2 + reduced [NADPH-hemoprotein reductase] = 20-hydroxy-leukotriene B4 + H+ + H2O + oxidized [NADPH-hemoprotein reductase].
Identifier: GO:0050051
Parent terms: is a oxidoreductase activity, acting on paired donors, with incorporation or reduction of molecular oxygen, reduced flavin or flavoprotein as one donor, and incorporation of one atom of oxygen
